# PMC10363146-41598 2023 38681 MOESM1 ESM.pdf-491-ZNF367 ZNF367

Organism: Homo sapiens
Source: Enrichr library Rummagene transcription factors
Set type: gene sets mined from supplementary tables of open-access papers
Resource: https://rummagene.com/

Genes (23):
PEAK1, TPRG1, COL12A1, DIP2B, PTPRK, BCL11B, CRYAB, RIMKLB, BMPR2, GABRA1, CDK12, REEP1, DNAJA1, ENOX2, P2RY13, PTN, CRY1, TMEM163, AIM2, DDIAS, WDR75, GNAI2, TYMP

Study: PMC10363146
